Organism: Xenopus laevis
Source: Gene Ontology annotations
Aspect: molecular function
Evidence codes: IEA electronic annotation

Genes annotated directly (2):
- akap12.L (A-kinase anchoring protein 12 L homeolog): enables, IEA
- akap10.L (A-kinase anchoring protein 10 L homeolog): enables, IEA

GO term: protein kinase A binding
Binding to a protein kinase A.
Identifier: GO:0051018
Synonyms: PKA binding
Parent terms: is a protein binding
